perilemniscal isthmic area
Mus musculus, Enrichr library Allen Brain Atlas

Set type: genes expressed above or below the brain average in a brain structure
Resource: http://www.brain-map.org/

Up-regulated or higher (301):
Gdf10, Phf8, ZNF189, Tspo2, Cad, Pth2r, C4ORF36, Sun3, Itih2, Irx1, Hsd11b1, Or13d1, Wrn, Oasl2, Orai3, Lsm2, Washc4, Pard3b, Ptch1, C6ORF118, Arl9, Txndc2, Lilrb4a, Zfp551, Tsks,
Ifna4, Stx18, C1ORF185, Exph5, Mex3c, Palld, Kitl, Zic3, Col1a2, Pxk, Col4a6, Itgb7, Arap1, Metrn, Nek3, Zfp583, Map3k6, Dock5, Or51d1, Magee2, Ankrd44, C15ORF40, Wnt3a, Rpe65, Sack1c,
C5ORF46, Nid2, Me1, Lipk, Mmp27, Svep1, Atp8b3, Slc9a3, Slc6a20b, Kcnk5, Nhej1, Dtl, Xaf1, Ikzf4, Coxfa4l2, Zfp28, Slc6a12, Serpinh1, Icmt, Pof1b, Smc2, Calcb, Klf11, Nek2, Ppl,
Or4k2, Mybpc3, Far2, Mmp10, Cip2a, Casq2, Tuft1, Zfp667, Ptprm, Ptprr, Prkag3, Mgp, Dhx35, Ccdc125, Adgrg6, Vsig10l, Pth, Rhbdl2, Gpr63, Csf3r, Zfp219, Pheta2, Ptpn21, Stag2, Taf4b,
Tmem64, Prr16, Usp18, Fabp4, Peds1, Cfl1, Spag11b, En2, Cd209b, Lrrc19, Fam151b, Phtf1, Rgs9bp, Col18a1, Ninl, Il1f10, Wdr54, Fhit, Cst6, Or51a7, C11ORF53, Hk2, Gjd3, Gigyf2, Atpsckmt,
Rbm39, Rdh11, Slc26a11, Cd37, Drd5, LTO1, Myl2, C12ORF29, Haus6, Krt39, Errfi1, Fam107b, Zfp711, Mrc2, Sycp1, Actn2, Aspg, Myf6, Neurog2, Zbtb44, Pf4, Hus1, Upk2, Cgrrf1, Zfp90,
Adam30, Itpripl2, Odf2, Znrf4, Abca1, Gpr149, C3ORF58, Nid1, Nlrc3, Hepacam, C3ar1, Parp12, Papolb, Tgfb1, Prss57, Cyth4, Hjv, Tas2r131, Mustn1, Wnt5b, Ggps1, Oas2, Grid2, Rpp25, Nr6a1,
Rhoh, Mbd3l1, Cecr2, C16ORF93, Plxdc1, Col1a1, Mad2l1bp, Gng13, Paqr6, Pax5, Slc22a4, Astn2, Xcr1, Tjp2, Crygb, Irx4, Anxa1, Gldn, Heatr5a, Vgll1, Psd2, Lhpp, Hunk, Klhdc7a, Il12a,
Sema7a, Wdfy2, Pdp2, Rps6ka1, LOC730159, Ntn1, Cyb5r2, ZNF449, Vsx1, Ap1s2, Lrriq4, Chd7, Map3k14, Csf2ra, Appl2, Apoh, Arhgap5, HIST2H2BF, PCDHGB3, Upk3a, Rpgrip1l, Rras, C19ORF38, Tmem95, Cbln3,
Lrig3, Tbpl2, Tll1, Cited1, Fgf7, Ankrd53, Slc47a1, Pou4f2, Bmp8a, Kcnq1, Mcat, Il1rl1, Hbegf, Btnl9, Sult6b1, Slc38a11, Timp4, Klk10, Ripor3, Commd7, Ptprc, Or8i2, Cep295nl, Batf3, Cnot6,
Tnfrsf13c, Cst5, Catsperg2, Prdm14, Chn2, Prkg1, C1ORF21, Mmp21, Bnc2, Gstcd, Gja5, Efcab9, Tacr2, Decr1, Abhd15, Pign, Lgi4, Il18r1, Atp2a3, Stk17b, Shroom4, Arhgap31, Neurod1, Or4b1, Cd300a,
Zic2, Slc4a4, Wbp2nl, Lhx1, Cep76, Fam181b, Slc25a18, Fcgrt, Mad2l1, S100a6, Ugt2b5, Krt27, Efna2, Tnc, LOC100507656, Cfap184, Cenpi, Acsbg1, Gata4, B3galnt2, Ube2l6, Kcnmb2, Pcp2, Iqcf5, Ogg1,
Polg2

Down-regulated or lower (300):
Emd, Edem1, Hmgxb3, Pnpla2, Ccnj, Xcl1, Samd4b, Vps4a, Gp6, Dph3, Krt84, Lrrc46, Myl6b, Slc35d2, Gemin5, Marcksl1, Prox1, Cxcl16, Clcnkb, Zbtb2, ZNF395, Kprp, Rps12, Enpp3, Ube2o,
Ctss, Mios, Cnga4, Sgip1, Zfp3, Fmnl3, Exoc7, Tapbpl, Mtmr6, C20ORF141, Rgs4, Ndufa7, REG1A, Ndufs3, Peli1, OR4C45, Plin1, OR1S1, Tsen34, Bcl2l2, Aldh3b1, C22ORF23, Pag1, Mtx2, Azin1,
Ift56, Smu1, Eaf2, Rpl30, Ptp4a3, ISY1-RAB43, Cnmd, Klhl21, C12ORF10, Abcb4, Plk3, Frat1, Rfc3, Lypd4, Pum1, Ppp1r2, Ankrd46, Rpap3, Ptrh2, Utp18, Ap3b1, C19ORF57, Slc10a1, Lefty2, Smtnl2,
Dlgap5, Morn1, Mettl14, Usp12, Uchl5, Nuak1, Dnajc17, Slc26a2, Vkorc1, Dnaja4, Utp25, Plpp2, Sult1c2, Med10, Riok1, Lrrc55, Scn10a, Tmem209, Or10q1, Commd10, Marco, Ifit1, Slc5a8, Gng7, Tll2,
Rnf121, Fosl1, Dnajc21, Cda, Cnot8, Slc25a32, Or4m1, Poc1a, Mnx1, Crppa, Vps11, Angel2, B3galt1, Gtf3c5, Ppp1r9a, Slpi, Tnn, Dct, Adamts6, Ccdc117, Rbm4b, Arl6, Slc35b3, Pyroxd2, Krtcap2,
Rbbp9, Tonsl, Acmsd, Maco1, Evi2b, Sh3rf3, Timm22, Plaat5, Gsx1, Ccdc54, Tpp2, Dedd2, Tlcd2, Eif2s1, Sec16a, Arid5a, Fars2, C10ORF62, Fam53a, Cwc22, Pdyn, Rad54l, Rd3, Fscn1, Trak2,
Tmem120b, Sfxn2, Txn2, Ilkap, Bcl3, Jund, Aspdh, Asb14, Brip1, Gas2l1, Tbck, Riox2, Homer2, Asb15, Cd46, Grhl2, Xirp2, Exosc4, Hook1, Ctbp1, Shmt1, COMMD3-BMI1, Tmem237, Lrrc8d, Chek1,
Lama4, Emilin3, Htatip2, Hsd17b10, Pkig, Atp6v1a, Cep70, Prkab1, Vps29, Noc2l, Mtif2, Bpifb1, Mrps31, Gpr61, Nin, Mrpl50, Nek5, Spata13, Atg9b, RSPH3, Ccdc134, Palb2, Zfp365, Mid1, Srd5a3,
Acap2, Fabp3, Spen, Zw10, Cnot1, Entrep1, Ap1g1, Ip6k2, Nectin2, Abhd14a, Snrpd2, Nfatc1, Rfxank, Nodal, Alkbh8, Hlx, Atp11b, Gucy1b1, Heatr1, Atp6v1e1, Celsr3, Sft2d2, Slc25a17, Ankrd28, Prpf40b,
Thumpd1, Sltm, Spn, Srbd1, Ripk3, Bbox1, Myrip, Mcm4, Mzf1, Myo5b, Dbnl, Ppih, Arpc1a, LOC100130301, C2ORF88, Lypd3, Wdr74, Lin9, Ddx39a, Hsd17b14, Rhbdf1, Utp15, Izumo1r, Tfap2d, Cfap68,
Ddit4l, Cd1d1, Itga1, Fbxl6, Tarm1, Cmpk1, C17ORF80, Myl12b, Erap1, Atp8b2, Pdc, Lgals12, Spata24, Taf12, Plaur, Depdc7, Mtch1, Prpsap1, T, Hao2, Rnf186, Fgl1, Bysl, Fcf1, Il18bp,
Tlr9, Coq8b, Ttl, Slc75a1, Lmo7, Asnsd1, Tbc1d10c, Olfml1, C4ORF33, Ppp1ca, Psmd8, Pcgf1, Hdgfl2, Grhl1, Phox2a, Mrps23, Ar, Mb, Trmt1, Spcs2, Mier2, Cetn3, Tm7sf2, Ptgs2, Tmem183a
